# Injury of liver

Organism: Homo sapiens
Source: DisGeNET, all sources
Class: Injury or Poisoning

Score 0.1 to 0.3 (36):
ACTA2, ADRB2, ATP5F1A, ATP5F1B, ATP5PF, CCR5, CYP1A2, CYP2E1, FBN1, FGG, FN1, G6PD, GCK, GFER, GCLC, GCLM, GPX1, GSR, GSTA4, HSPB1, ICAM1, IL6, IL18, JAK2, MDH1,
MMP9, NUDT1, MYC, NPM1, PCNA, PDGFB, ENPP2, STAT3, HNF1A, ABCG2, SIRT1

UMLS: C0160390
